Ritscher-Schinzel syndrome 2
Homo sapiens, GenCC gene-disease validity submissions

Identifier: MONDO:0010499

Genes (1):
- CCDC22 (CCC complex scaffolding subunit CCDC22): limited (x-linked, Ambry Genetics); moderate (x-linked, ClinGen) PMID:21826058 PMID:23563313; strong (x-linked, Labcorp Genetics (formerly Invitae)) PMID:21826058 PMID:23563313; strong (x-linked, G2P) PMID:24916641 PMID:36073196
